Organism: Homo sapiens
Source: Enrichr library DisGeNET
Set type: genes associated with a disease
Resource: https://www.disgenet.org

Genes (28):
APP CACNA1A CAT CGA CNP FARP2 G6PD GCH1 GCHFR GFAP HBB HNF1A LAT MAOB MBP NEFH NIF3L1 OXCT1 PAH PCBD1 PCNA PTS QDPR SLC3A2 SLC7A5
SOD1 SPR TH

Set: Phenylketonurias
